# DNAJB11

Organism: Homo sapiens
Source: Harmonizome dataset Pathway Commons Protein-Protein Interactions
Set type: interacting protein
Association: protein-protein associations from low-throughput or high-throughput protein-protein interaction data
Measurement: association by data aggregation

DnaJ (Hsp40) homolog, subfamily B, member 11. This gene encodes a soluble glycoprotein of the endoplasmic reticulum (ER) lumen that functions as a co-chaperone of binding immunoglobulin protein, a 70 kilodalton heat shock protein chaperone required for the proper folding and assembly of proteins in the ER. The encoded protein contains a highly conserved J domain of about 70 amino acids with a characteristic His-Pro-Asp (HPD) motif and may regulate the activity of binding immunoglobulin protein by stimulating ATPase activity. [provided by RefSeq, Mar 2014] (NCBI Entrez Gene Database, 51726)

Genes (831):
ACBD3, ACIN1, ACLY, ACOT8, ACP2, ACTB, ACTC1, ACTG1, ACTN1, ACTR2, ACTR3, ADIPOR1, ADNP, ADRB2, ADRM1, AFAP1, AGK, AGO1, AGO2, AGO3, AGO4, AGPS, AHCY, AHNAK, AIFM1,
AKAP8, AKAP8L, ALG1, ALKBH7, ANKZF1, ANO5, ANXA2, ANXA4, AP1G1, AP1M1, AP1M2, AP2A1, AP2B1, AP2M1, APOBEC1, APP, ARF4, ARSB, ASPH, ATAD2, ATAD3A, ATG2B, ATL3, ATP1A1, ATP2A2,
ATP2A3, ATP5F1A, ATP5F1B, ATP5F1C, ATP5ME, ATP5MF, ATP5MK, ATP5PO, ATP9A, ATXN10, AURKB, B2M, BAG2, BAG6, BAZ1B, BCLAF1, BDH1, BRI3BP, BSG, C10orf90, CAD, CALM1, CALR, CALU, CAMK2D,
CANX, CAPN1, CAPRIN1, CAPZB, CASC3, CAVIN1, CAVIN3, CBFB, CCDC85C, CCT2, CCT3, CCT4, CCT5, CCT6A, CDC37, CDC42EP1, CDIPT, CDYL, CEBPZ, CEP70, CEPT1, CFL1, CHAF1B, CHCHD3, CHD4,
CHI3L2, CKAP4, CLGN, CLN6, CLPB, CLPP, CLPX, CLTC, COL6A1, COLGALT1, COPA, COPB1, COPG2, CORO1C, COX4I1, COXFA4, CPT1A, CRELD2, CRMP1, CSTA, CTNND1, CTPS1, CTSD, CUL3, CYB5R3,
CYB5R4, CYC1, DARS1, DARS2, DBN1, DBT, DDAH2, DDB1, DDOST, DDX17, DDX18, DDX20, DDX21, DDX27, DDX39B, DDX3X, DDX3Y, DDX4, DDX5, DDX50, DDX54, DDX6, DECR1, DEK, DHCR24,
DHX15, DHX30, DHX9, DICER1, DKC1, DNAH2, DNAJA1, DNAJA2, DNAJA3, DNAJA4, DNAJB1, DNAJB12, DNAJB2, DNAJB6, DNAJC10, DNAJC13, DNAJC3, DNASE2, DNTTIP2, DOK2, DPM1, DRAP1, DSC3, EBNA1BP2, ECH1,
ECPAS, ECSIT, EDEM3, EEF1A1, EEF1A1P5, EEF1A2, EEF1G, EFEMP1, EFTUD2, EGFR, EIF3B, EIF3D, EIF3H, EIF3I, EIF4A1, EIF4B, EIF4G1, EIF4G3, ELAVL1, ELOC, ELP1, EMD, EP400, EPB41L5, EPHX1,
EPRS1, ERBB3, ERBIN, ERC1, ERGIC2, ERGIC3, ERLEC1, ERLIN2, ERP44, ERRFI1, ESR1, ESYT2, ETV3, ETV5, EVL, EWSR1, EZH2, FABP5, FAF1, FAF2, FAM133B, FANCI, FAR1, FASN, FBXO6,
FHL2, FKBP8, FLNA, FLNB, FLOT1, FMR1, FN1, FOSL1, FOXK1, FOXK2, FOXP1, FTSJ3, FUS, FUT8, G3BP1, G3BP2, GALK1, GANAB, GATAD2A, GCDH, GCFC2, GCN1, GEMIN2, GEMIN4, GGCT,
GLUD1, GLYR1, GNB1, GNB2, GNB4, GNL2, GNL3, GOLGA2, GPS1, GRB2, GRB7, GSN, GTF2I, GTF3C1, GTF3C3, GTF3C5, GTF3C6, GTPBP4, H1-10, H2AC4, H3C2, H4C6, HACD3, HADHA, HAX1,
HBD, HDAC1, HDAC11, HDAC2, HDAC5, HEATR1, HHIP, HIGD1A, HJURP, HLA-A, HLA-B, HLA-C, HM13, HNF4A, HNRNPA0, HNRNPA1, HNRNPA1L2, HNRNPA2B1, HNRNPA3, HNRNPAB, HNRNPC, HNRNPD, HNRNPDL, HNRNPF, HNRNPH1,
HNRNPH2, HNRNPK, HNRNPM, HNRNPR, HNRNPU, HNRNPUL1, HSD17B12, HSP90AA1, HSP90AB1, HSP90B1, HSPA13, HSPA1B, HSPA1L, HSPA2, HSPA4, HSPA4L, HSPA5, HSPA6, HSPA7, HSPA8, HSPA9, HSPB1, HSPBP1, HSPD1, HSPH1,
HUWE1, HYOU1, IARS1, IFIH1, IGF2BP1, IGF2BP3, IK, IKZF1, ILF2, ILF3, IMMT, IMPDH2, INTS1, IPO7, IPO8, IQGAP1, IRS4, ITGA4, ITGAL, ITGB2, ITM2B, JAK1, JUP, KDELR2, KDM1A,
KIF5B, KIR3DL1, KIR3DL2, KPNA2, LACTB, LAGE3, LARP1, LARP4, LARS1, LDLR, LETM1, LGALS1, LMAN1, LMAN2, LMNA, LSM12, LUC7L3, LUZP2, LYAR, LYPLAL1, LZTR1, MACC1, MAD2L1, MAGED1, MAGED2,
MAGT1, MAIP1, MAN1B1, MAN2B1, MARS1, MASP1, MAT2A, MATR3, MAX, MBD3, MCCC2, MCM2, MCRIP2, MDN1, MESD, METTL23, MGME1, MICOS13, MIDEAS, MKI67, MLF2, MMP14, MMS19, MOGS, MRPL53,
MRPS14, MRPS17, MRPS23, MRPS27, MRPS28, MRPS9, MSH6, MTA1, MTA2, MTDH, MTHFD2, MYBBP1A, MYC, MYCBP, MYCBP2, MYH14, MYH9, MYL6, MYO1B, MYO1C, MYO6, MZT2B, NABP2, NADK2, NAT10,
NDUFA10, NDUFA8, NDUFAF3, NDUFS2, NDUFV1, NELL1, NGLY1, NONO, NOP2, NOP56, NOP58, NPM1, NUCB1, NUCLEOLIN, NUMA1, NUP133, NUP153, NUP205, NUP85, NUP93, NUP98, OBI1, OCIAD2, OPA1, OS9,
OSBPL8, OSGEP, P3H1, P4HA2, P4HB, PABPC1, PABPC4, PARP1, PAXBP1, PAXIP1, PCBP2, PCMT1, PDCD11, PDIA3, PDIA5, PDIA6, PDLIM7, PELO, PELP1, PES1, PGAM5, PGRMC1, PHB1, PHB2, PHIP,
PHLDA1, PHLDB2, PI4KA, PIK3CA, PIK3CB, PIK3R1, PIK3R2, PIK3R3, PML, PNN, PNP, POLDIP2, POLR2A, POLR2B, POLR2H, PON2, POP1, POT1, PPAN, PPP1CA, PPP2CA, PPP2R5C, PPP2R5E, PPP4R4, PPP6C,
PPP6R1, PPP6R3, PRDX1, PRDX2, PRDX4, PRKCSH, PRKDC, PRMT5, PRP4K, PRPF6, PRPF8, PSIP1, PSMA1, PSMB6, PSMC2, PSMC5, PSMD11, PSMD12, PSMD2, PSMD3, PSMD7, PSPC1, PTCD3, PTGES3, PTN,
PTP4A3, PTS, QPCTL, RAB1B, RAB5IF, RAB7A, RAE1, RARS1, RB1, RBBP4, RBBP7, RBM10, RBM12B-AS1, RBM14, RBM22, RBM28, RBM34, RBM39, RBMS2, RBMX, RBPJ, RCN1, RCN2, RCOR2, RFC3,
RFC4, RHBDD2, RHOC, RIF1, RNF126, RNF130, RNF5, ROCK2, RPL10, RPL10A, RPL11, RPL12, RPL13, RPL13A, RPL14, RPL15, RPL17, RPL18, RPL18A, RPL19, RPL21, RPL22, RPL23, RPL23A, RPL24,
RPL27, RPL27A, RPL29, RPL3, RPL31, RPL35, RPL36, RPL36A, RPL36AL, RPL37A, RPL38, RPL4, RPL5, RPL6, RPL7, RPL7A, RPL8, RPLP0, RPLP1, RPN1, RPN2, RPS10P5, RPS12, RPS13, RPS14,
RPS15A, RPS16, RPS18, RPS2, RPS20, RPS23, RPS24, RPS25, RPS26, RPS27, RPS27L, RPS3, RPS3A, RPS4X, RPS5, RPS6, RPS7, RPS8, RPS9, RPSA, RRM1, RRP12, RSL1D1, RUNX1, RUVBL1,
RUVBL2, S100A10, S100A11, SARNP, SCO2, SCYL2, SDF2, SDF2L1, SDF4, SDHA, SEC16A, SEC22B, SEC24C, SEC31A, SEC61A1, SEC61B, SEH1L, SEL1L, SERPINA12, SERPINH1, SF3A1, SF3B2, SF3B3, SFPQ, SH3BP4,
SHC1, SHOC2, SIMC1, SLC16A1, SLC1A5, SLC25A1, SLC25A10, SLC25A11, SLC25A12, SLC25A13, SLC25A19, SLC25A21, SLC25A22, SLC25A3, SLC25A33, SLC25A4, SLC25A42, SLC25A5, SLC25A6, SLC2A1, SLC39A7, SLC3A2, SLC7A5, SMC1A, SMC3,
SMC4, SMN2, SMOC1, SMTN, SNRPA, SNRPD1, SNRPD2, SNRPF, SNW1, SNX5, SON, SPAG17, SPATA7, SPRED1, SPTAN1, SPTBN1, SPTLC1, SRP9, SRPK1, SRPK2, SRPRB, SRRM1, SRRM2, SRSF1, SRSF2,
SRSF6, SRSF7, SSBP1, SSR1, SSR3, SSR4, STAG1, STAT1, STAT2, STAT3, STAU1, STIP1, STT3A, STUB1, SUCLA2, SUGT1, SUMF2, SUMO4, SUN1, SUPT16H, SUSD1, SYNE2, TAB2, TARS2, TBL2,
TCF12, TCOF1, TCP1, TECR, TERF2, TF, TFAM, TFG, TFIP11, TFRC, THOC2, THRAP3, TIMM13, TIMM23, TIMM50, TIMMDC1, TKT, TMED10, TMEM33, TMEM38B, TMEM43, TMPO, TNRC6A, TNRC6B, TOMM22,
TOMM70, TOP1, TOP2A, TOP2B, TOR1A, TOR1AIP2, TP53, TRAFD1, TRAP1, TRBC1, TRBV12-3, TRIM21, TRIM28, TRIP12, TSLIG3B, TSN, TTC27, TTF2, TUBA1A, TUBA1B, TUBA1C, TUBA4A, TUBB, TUBB2A, TUBB2B,
TUBB3, TUBB4A, TUBB4B, TUBB6, TUFM, TXN, TXNDC5, U2AF2, UBA52, UBAP2L, UBASH3B, UBB, UBC, UBE2S, UBE4B, UBQLN4, UBR1, UBR5, UBTF, UBXN1, UGGT1, UNC45A, UPF1, USP7, USP9X,
UTP14A, UTP18, UTP3, UTP4, UTP6, VCP, VDAC1, VDAC2, VIM, VPS54, WDR33, WDR36, WDR6, WDR74, WDR77, WRNIP1, XAB2, XPO1, XPO5, XPOT, XRCC6, YBX1, YBX2, YBX3, YLPM1,
YTHDF2, YWHAE, ZFR, ZMYM2, ZNF326, ZZZ3

Link: http://www.ncbi.nlm.nih.gov/gene/51726
